microRNA set: unsaturated fatty acid biosynthetic process (GO:0006636)
Species: Sus scrofa
Database: miEAA, GO Annotations indirect mature

microRNAs (2):
ssc-let-7e, ssc-miR-125b
